GO term: cilium movement involved in cell motility
Species: Drosophila melanogaster
Database: Gene Ontology annotations
Description: Movement of cilia mediated by motor proteins that contributes to the movement of a cell.
Identifier: GO:0060294
Parent terms: is a cilium movement; part of cilium-dependent cell motility
Child terms with annotated genes: flagellated sperm motility (63)
Aspect: biological process
Evidence codes: IBA biological aspect of ancestor; IEA electronic annotation; IMP mutant phenotype

Genes annotated directly (2):
- Dnaaf5 (Dynein axonemal assembly factor 5): involved in, IMP PMID:25232951
- Dhc98D (Dynein heavy chain at 89D): involved in, IBA; IEA

Genes annotated directly: involved in, IEA (4):
CG17450 kl-2 kl-3 Rsph4a

Genes annotated directly: involved in, IBA (11):
- btv (beethoven)
- CG3339 (uncharacterized protein)
- Dhc1 (Dynein heavy chain 1)
- Dhc16F (Dynein heavy chain at 16F)
- Dhc36C (Dynein heavy chain at 36C)
- Dhc62B (Dynein heavy chain at 62B)
- Dhc93AB (Dynein heavy chain at 93AB)
- Dnah3 (dynein, axonemal, heavy chain 3)
- Gas8 (Growth arrest specific protein 8)
- mmm (missing minor mitochondria)
- Rsph9 (Radial spoke head protein 9)

Genes annotated directly: involved in, IEA; IBA (5):
CG3085 CG32819 Tektin-C Tektin-A CG32820

Further genes annotated to more specific terms (51):
- CG17118 (uncharacterized protein)
- TTLL3A (Tubulin tyrosine ligase-like 3A)
- gudu (gudu)
- dila (dilatory)
- tous (testes of unusual size)
- CG17687 (uncharacterized protein)
- CG32086 (uncharacterized protein)
- Cep135 (Centrosomal protein 135kDa)
- Zmynd10 (Zinc finger MYND-type containing 10)
- Pkd2 (Polycystic kidney disease 2)
- JYalpha (JYalpha)
- hmw (hemingway)
- tctn (tectonic)
- unc (uncoordinated)
- CG12395 (uncharacterized protein)
- lobo (lost boys)
- alphaTub84D (alpha-Tubulin at 84D)
- CG33490 (uncharacterized protein)
- CG13855 (uncharacterized protein)
- Ntl (Neurotransmitter transporter-like)
- B9d2 (B9d2)
- Bug22 (Basal body up regulated gene 22)
- Mst84Db (Male-specific RNA 84Db)
- CG9222 (uncharacterized protein)
- CG16719 (uncharacterized protein)
- ana1 (anastral spindle 1)
- Dpy-30L2 (Dpy-30-like 2)
- CG30268 (uncharacterized protein)
- TTLL1B (Tubulin tyrosine ligase-like 1B)
- Cby (Chibby)
- asl (asterless)
- CG14325 (uncharacterized protein)
- Mst84Da (Male-specific RNA 84Da)
- orb2 (orb2)
- TTLL3B (Tubulin tyrosine ligase-like 3B)
- Mst84Dd (Male-specific RNA 84Dd)
- asun (asunder)
- CG13032 (uncharacterized protein)
- CG6980 (uncharacterized protein)
- Mst84Dc (Male-specific RNA 84Dc)
- nsr (novel spermatogenesis regulator)
- sac (sterile affecting ciliogenesis)
- CG30275 (uncharacterized protein)
- Fmr1 (Fragile X messenger ribonucleoprotein 1)
- Dnaaf3 (Dynein axonemal assembly factor 3)
- TTLL1A (Tubulin tyrosine ligase-like 1A)
- CG33489 (uncharacterized protein)
- CG34297 (uncharacterized protein)
- SAK (Sak kinase)
- jar (jaguar)
- Klp59D (Kinesin-like protein at 59D)
